Compound: Bmy-7378
Species: Homo sapiens
Database: DSigDB
Evidence: Therapeutic Target Database

Inhibitor (4):
ADRA1B, ADRA1D, ADRA1A, HTR1A
